Organism: Mus musculus
Source: miEAA, GO Annotations indirect mature

microRNAs (6):
- mmu-miR-541-5p
- mmu-miR-17-5p
- mmu-miR-425-5p
- mmu-miR-149-5p
- mmu-miR-181a-5p
- mmu-miR-3964

microRNA set: negative regulation of cortisol secretion (GO:0051463)
